# glutamic

Organism: Homo sapiens
Source: Harmonizome dataset GeneRIF Biological Term Annotations
Set type: biological term
Association: gene-biological term associations from literature-supported statements describing functions of genes
Measurement: association by literature curation

Genes (56):
- AQP2 (aquaporin 2)
- CASR (calcium sensing receptor)
- CD320 (CD320 molecule)
- CGB3 (chorionic gonadotropin subunit beta 3)
- CRYAB (crystallin alpha B)
- CRYBA1 (crystallin beta A1)
- CT47A11 (cancer/testis antigen family 47 member A11)
- DSG1 (desmoglein 1)
- ERBIN (erbb2 interacting protein)
- EYS (EGF-like photoreceptor maintenance factor)
- FGR (FGR proto-oncogene, Src family tyrosine kinase)
- GABRA1 (gamma-aminobutyric acid type A receptor subunit alpha1)
- GAD1 (glutamate decarboxylase 1)
- GAD2 (glutamate decarboxylase 2)
- GFAP (glial fibrillary acidic protein)
- HBG2 (hemoglobin subunit gamma 2)
- HLA-B (major histocompatibility complex, class I, B)
- HLA-DPB1 (major histocompatibility complex, class II, DP beta 1)
- HLA-DQB1 (major histocompatibility complex, class II, DQ beta 1)
- HLA-DRB1 (major histocompatibility complex, class II, DR beta 1)
- IKBKG (inhibitor of nuclear factor kappa B kinase regulatory subunit gamma)
- INS (insulin)
- ITGB3 (integrin subunit beta 3)
- KCNH2 (potassium voltage-gated channel subfamily H member 2)
- KCNK9 (potassium two pore domain channel subfamily K member 9)
- KRT83 (keratin 83)
- LAMC1 (laminin subunit gamma 1)
- LAMC2 (laminin subunit gamma 2)
- LAMC3 (laminin subunit gamma 3)
- LCTL (lactase like)
- MGARP (mitochondria localized glutamic acid rich protein)
- MICB (MHC class I polypeptide-related sequence B)
- MPO (myeloperoxidase)
- NDC80 (NDC80 kinetochore complex component)
- NOS2 (nitric oxide synthase 2)
- NUF2 (NUF2 component of NDC80 kinetochore complex)
- OLR1 (oxidized low density lipoprotein receptor 1)
- PLAU (plasminogen activator, urokinase)
- POLR2B (RNA polymerase II subunit B)
- PSEN1 (presenilin 1)
- PTPN22 (protein tyrosine phosphatase non-receptor type 22)
- PTPRN (protein tyrosine phosphatase receptor type N)
- RPE65 (retinoid isomerohydrolase RPE65)
- S1PR4 (sphingosine-1-phosphate receptor 4)
- SCN9A (sodium voltage-gated channel alpha subunit 9)
- SLC17A5 (solute carrier family 17 member 5)
- SLC1A2 (solute carrier family 1 member 2)
- SLC30A8 (solute carrier family 30 member 8)
- SMAD3 (SMAD family member 3)
- SREK1 (splicing regulatory glutamic acid and lysine rich protein 1)
- TCF7L2 (transcription factor 7 like 2)
- TOR1A (torsin family 1 member A)
- TPM2 (tropomyosin 2)
- TSHR (thyroid stimulating hormone receptor)
- TTR (transthyretin)
- WWC1 (WW and C2 domain containing 1)
